Organism: Mus musculus
Source: miEAA, miRPathDB GO Biological process mature

microRNAs (1):
mmu-miR-1905

microRNA set: blood coagulation
